Disease: developmental and epileptic encephalopathy 36
Species: Rattus norvegicus
Database: Alliance of Genome Resources disease annotations
Description: A developmental and epileptic encephalopathy characterized by X-linked dominant inheritance of infantile onset of seizures, delayed psychomotor development and in some patients dysmorphic features that has material basis in heterozygous mutation in the ALG13 gene on chromosome Xq23.
Identifier: DOID:0080470
Synonyms: ALG13-RELATED CONDITION; DEE36; early infantile epileptic encephalopathy 36; EIEE36
Parent terms: is a congenital disorder of glycosylation type I; is a early infantile epileptic encephalopathy; is a X-linked dominant disease; is a developmental and epileptic encephalopathy
Evidence codes: IEA electronic annotation

Associated genes (1):
- Alg13 (ALG13, UDP-N-acetylglucosaminyltransferase subunit): implicated via orthology, IEA based on ALG13 (Hsa)
